Schwann Cell Skin Human
Homo sapiens, Enrichr library CellMarker 2024

Set type: marker genes of a cell type
Resource: http://bio-bigdata.hrbmu.edu.cn/CellMarker/

Genes (9):
SOX10, PLP1, LUM, GLDN, DCN, NES, SCN7A, S100B, NGFR
